Organism: Rattus norvegicus
Source: Alliance of Genome Resources disease annotations
Evidence codes: IEA electronic annotation

Associated genes (1):
- Nf1 (neurofibromin 1): implicated via orthology, IEA based on NF1 (Hsa)

Disease: spinal neurofibromatosis
A neurofibromatosis 1 characterized by bilateral neurofibromas of all spinal roots.
Identifier: DOID:0070482
Synonyms: familial spinal neurofibromatosis; FNSF; FSNF; SNF; SPINAL NEUROFIBROMAS
Parent terms: is a neurofibromatosis 1
